Relations of Homo sapiens UCN2 in MSigDB transcription factor motif sets, through Pathway Commons

UCN2 has its expression controlled by BACH1; BACH2; ESRRA; GATA1; JUN; LHX3; MEF2A; PPARA; PRRX2; VSX1.